# large foramen rotundum

Organism: Mus musculus
Source: Mouse Genome Informatics, Mammalian Phenotype annotations of single-gene genotypes

increased size of the circular hole (foramen) in the sphenoid bone that connects the middle cranial fossa and the pterygopalatine fossa

Genes whose perturbation gives this phenotype (1):
- Mn1 (Mn1 proto-oncogene, transcriptional regulator): Mn1<tm1Ecz>/Mn1<+> PMID:15870292

Identifier: MP:0030433
Synonyms: enlarged foramen rotundum; increased foramen rotundum size; large foramen rotundum ossis sphenoidalis; large round foramen
Parent terms: is a abnormal foramen rotundum morphology
